Transcription factor: Mxd3 (Max dimerization protein 3)
Species: Mus musculus
Database: DoRothEA, low-confidence levels D and E
Confidence scale: A (highest, curated) to E (lowest, predicted from motifs or co-expression)

Confidence E, negative mode of regulation (459):
Nprl2, Rem2, Vcpkmt, Mss51, Eif2b5, Fbrsl1, Troap, Man2c1, Ssbp4, Paip2, Cenpt, Brd9, Ppp1r11, Emc9, Ubqln2, Rhbdl1, Arhgef39, Crygs, Dhrs1, Armcx4, Rxrb, Neil1, Babam1, Hydin, Npepl1,
Zfp316, Dazap1, C1qtnf12, Tnk2, Asb3, 9430015G10Rik, Tmprss9, Lat, Kcnk7, Swsap1, Prkd2, Epha1, Dnhd1, Pierce1, U2af1l4, Ndufa13, Nckap1, Ciao3, Ager, Ccdc57, Cdk10, Erf, Efcab14, Jsrp1, Slc25a37,
Rnf166, Orc6, Pced1a, Iapp, Prdx3, Atg4b, Msh5, Taf10, Cyba, Gripap1, Mettl17, Dus1l, Fancd2, Ly6g5b, Ampd2, Shfl, Amt, Ppp1r35, Trmt2a, Zfp276, Sapcd1, Haus5, Dcaf15, Klhdc4, Grk2,
Rbfox3, Trpc4ap, Ncoa4, Ankhd1, Nlrp1b, Zfand2b, Ddb2, Tmem134, Tut1, Sf3a2, Irf3, Pip4p1, Ccer2, Itfg1, Fastk, Gsdmd, C8g, Mroh1, Trmu, Fhip2b, Gnmt, Tmem91, Zfp953, Mapre1, Amh,
Khdc4, Acap3, Zmiz2, Micall2, Taf11, Inf2, Anapc2, Rab4b, Brat1, E4f1, Nlrp1a, Ccdc47, Csde1, Uba7, Cltc, Cfap410, Sap30bp, Fancg, Mtpn, Cox6b2, Arl2bp, Nisch, Strada, Arhgef1, Lmbr1l,
Cdc37, Zfp523, Sgsm2, Mapk8ip3, Adam8, Dpp7, Miga2, Ppp6r2, Arhgap33, Gmppa, Telo2, Cfap119, Phkg2, 2310033P09Rik, Ticrr, Glmn, Ubxn11, Asic4, Mroh6, Eif4a1, Lmf2, Eme1, Hps4, Fbxl6, Crtc2,
Hras, Tmem259, Wdr62, Fam193b, Ghrl, Ankrd13d, Akap8l, Mst1, Ndufv2, Ap5z1, Dph7, Cdk5rap3, Mrrf, Rnaset2a, Prss53, Ccnl2, Naa60, Spg7, Cplx1, Eml3, Pnn, Gusb, Bivm, Gnb1, Narf,
Scarf2, Cpne1, Atosb, Mogs, Flvcr1, Cchcr1, Ino80b, Cdca3, Ercc5, Plekhh3, Sypl1, Nol12, Slc9a8, Fam229a, Arcn1, Hdac10, Parp2, Sirt6, Ndufa11, Lcat, Trabd, Ppp2r3d, Adat2, Commd4, Abhd17a,
Csnk1g2, Sfswap, Lemd2, Lmf1, Sin3b, D2hgdh, Cramp1, Syce1l, Cttn, Lmntd2, Fcgrt, Yju2b, Tmem86b, Aspscr1, Ints11, Bcl2l12, Limk2, Slc25a29, Haghl, Sema4a, Cnih2, Lig1, Cdk11b, Snorc, Sdad1,
Kmt5c, Rhpn1, Cc2d1a, Cyp2e1, Gpr35, Rad9a, P4htm, Wdr91, Cog7, Osgep, Arfgap1, Tmem41b, Nrbp2, Ddx11, Ndst2, Usp9x, Sars2, Hnrnpd, Drd4, Pidd1, Tspan31, Ccdc17, Luc7l, Ttll3, Tmem256,
Dnah17, Anks3, Ddx39b, Klc1, Fbxl12, Pml, Clk3, Irf9, Atp6v1d, Ptcd1, Ddx51, Tmbim6, Maskbp3, Stimate, Tnfrsf14, Paqr6, Chtf18, Fbxo8, Mef2b, Dmap1, Sympk, Mib2, Snrpa, Trip6, Wdr90,
Mrpl38, Prkrip1, Tacc3, Slc25a28, Sppl2b, Arglu1, Ankzf1, Rabep2, Rnasek, Rab10, Inafm1, Prss51, Plk1, Bbs5, Stk11, Fmnl1, Pip5kl1, Tmem175, Ankle1, Adck5, Idua, Capza2, Zbtb48, Tcf25, Aurkc,
Cybc1, Mapk15, Atp2a1, Qtrt1, Unc13d, Inha, Lzts2, Rec8, Eola1, Cep131, Cdk5rap1, Gps2, Pick1, Prmt7, Zmpste24, Chkb, Leng8, Brf1, Stx16, C1qtnf4, Ogfr, Msantd1, U2af1, Slc19a1, Spns1,
Pomt1, Egln2, Xrcc3, Haus7, Limd2, Cenpo, Csnk2b, Mc1r, Tfap2e, Alkbh6, Tmem234, Taz, Ca5a, Unc5cl, Ikbkg, Uqcc1, Donson, Ifnar1, Zfp961, Zbtb17, Rbm33, Acadvl, Lsmem1, Nsmf, Lrch4,
Pigl, Rapgefl1, Fbxl17, Snx2, Clasrp, Echdc2, Coro7, Bricd5, Snrnp70, Vps28, Nomo1, Slc35h1, Ndor1, Paxx, Atp13a1, Wfikkn1, Gtf2h4, Mrpl55, Sec31b, Noxa1, Vps9d1, Slc9a5, Nfatc3, Sucla2, Kctd13,
Cpsf4, Eprs1, L3mbtl1, Cntrob, Gtpbp3, Tcirg1, Lrrc45, Rab44, Mov10, Dnah1, Saxo4, Bap1, Sgsh, Wbp1, Bst1, P3h1, Cars2, Nadsyn1, Trim3, Prr14, Pcca, Nckap5l, Sfi1, Panx2, Pram1,
Taf1c, Ccdc150, Rab24, Clec11a, Hyi, Ovgp1, Lzic, Fchsd1, Usf1, Gak, Rnf126, Tyk2, Sgsm3, Pfkl, Eme2, Pmf1, Dph3, Hmg20b, Baiap2l2, Abcd4, Kifc2, Pcgf3, Zfp457, Polm, Zfp738,
Slc26a8, Trex2, Aarsd1, Cntd1, Zfyve27, Plpbp, Skor1, Ddx56, Bcl2l15, Psmc1, Nat9, Rab7, 2610028H24Rik, Gsg1, Zgpat, Egfl8, Rnaset2b, Arl6ip4, Trpt1, Atp2c2, Rhot2, Zfp595, Shoc2, Stx4a, Ddx39a,
Iars2, Snrpa1, Ift122, Krtcap3, Snapc4, Prss27, Pif1, Cdk9, Dcst2
